Gene set: 19036130-TableS1a
Species: Homo sapiens
Database: Harmonizome dataset GeneSigDB Published Gene Signatures
Study: PMID:19036130
Link: http://genesigdb.org/genesigdb/signaturedetail.jsp?signatureId=19036130-TableS1a
Set type: PubMedID
Association: gene-PubMedID associations by PubMedID of publication reporting gene signature
Measurement: association by data aggregation

Genes (1638):
BLMH, CYB5R1, CD68, MCL1, GBE1, CRYM, RBP7, DUT, HEXB, MYOC, IL33R, SFT2D2, RMND5B, ASAH1, CALCRL, ST3GAL6, PDK3, RHBG, MYCL, ATAD2B, HRAS, CCN3, NUDT5, HACD1, FBLN5,
CHI3L1, MSX2, KRT25, CSTF2T, CMTM3, GSTT1, CD1D, RAB2B, LDB2, PI16, RHOC, FMO1, ALOX15B, MARCKSL1, KIF22, TF, SGCB, CTPS2, ANKRD22, IFI44L, S100A4, GPRC5D, EBF2, PROM2, ACTN3,
ZNF521, WDR26, HMGB2, PCNA, FDPS, SYCE2, HOXB2, TK1, PSORS1C2, GSN, GSPT1, GDA, STRN, EHBP1L1, CLEC4A, ENO3, SOX17, MARK1, SLN, RECK, CYP2J2, VAMP4, RRBP1, KRT34, BIRC5,
C1QA, HERC4, BTG3, MGLL, KIF20A, FYCO1, JMY, PADI3, ANXA9, MYH1, PTPN12, NDRG4, CAT, LY86, CITED4, SERPINA1, EHF, ASS1, H19, CFP, NCAM1, STRBP, SLC38A3, DNASE1L2, TMED3,
MPZ, NFKBIA, FXYD4, ANGPTL4, ENPP3, KMT2E, NPC2, ELOVL3, FABP4, SDC1, SLC28A2, CSF2RBP1, KRTAP9-1, CHPT1, PGRMC1, DUSP14, TMEM41B, TCEA3, KCTD12, UBE2M, RBL1, EMB, TSPAN8, BUB1, PAQR7,
SYPL2, CELSR2, H4C8, ERC1, OVOL1, ASPRV1, H6PD, ANLN, RAMP2, ADAM12, TOR3A, RAB27B, BOP1, ADM, ASB5, GATM, PADI4, TPM2, CMYA5, AS3MT, GLO1, LUC7L2, SLC7A10, PTGS1, MCM5,
MAP7, LBP, CDCA7, CTSE, ERO1A, KCNJ8, PHKG1, PDE4B, HSD3B7, SLC66A2, SLC30A1, PDGFC, ACKR1, GPR155, NECTIN4, ACOT7, ZDHHC5, IRS1, PSMC5, ANK1, PLA2G2F, RAPGEF3, B3GALNT1, SLC2A4, ARMCX2,
APOD, OTUB1, NUCB2, NR1D2, ATOH7, TYRP1, H2AZ1, DUSP2, ADGRE1, RORA, DCBLD1, HLA-A, DDAH2, VAMP5, TUBB6, TNXB, PYCARD, ID4, SDCBP, EVI2A, DPYD, NPR3, PADI1, ACSL1, FBP1,
NNMT, S100A3, NR2F6, PEX26, NPM3, MAOA, PRNP, DPEP1, LGALS7, TLR4, CCT6A, ARHGAP18, C2, PBXIP1, KRT80, IFI44, RAB28, ADGRE4P, ITGBL1, PLCE1, GYG1, ART1, DNAJA4, FN1, SLC25A4,
TMEM109, EIF2B2, CASP8, CD302, SERPINB5, PYGM, MMP3, ROBO1, CTSH, PGM1, ABCC9, GCAT, MB, PRC1, ETF1, NKD2, KLHL13, TIMP4, RPL3L, TGFBI, WIF1, KLF9, IL2RG, TUBB4B, ARL2BP,
SVIL, HLA-DQB1, CHST1, SUSD2, APOBEC2, REPS1, TGFB2, FKBP4, COPZ2, MMP2, DBF4, MAD2L1, ENPP2, ENTPD1, APBB2, GUCY1B1, NOL3, CSF1, SMPX, IRF6, GSTM2, STRA6, CCL24, PDZK1IP1, CDH11,
GJB4, SLC25A5, ARL4C, SLC45A2, AADAC, GJB5, NASP, EIF2B4, CLEC3B, STAT5A, GFPT2, DERA, PSMD13, CAV2, OGN, CERS5, TFPI, EPHX2, PTTG1IP, EIF5, LMOD2, PRDX2, CA3, ENPP5, SPP1,
FARP1, WNT10A, THY1, PSMB9, ABCF1, SLC7A7, TXLNB, COL6A3, SH3BGRL, PSMB8, LBR, FLG, OSR1, TRIM29, MMP11, BDH1, VPS36, GMCL1, KPNA2, COL5A1, GARS1, PTPRC, SELP, CRB3, WIPI1,
ASB14, GABRP, EXOC6, TMEM176A, ARMCX3, EPS8L2, H2AX, TXNRD1, MARVELD1, NUMB, CLIC3, ELN, SPINT1, BNIPL, DCT, CDC20, CLDN5, SOD3, ACSM3, ANP32B, MAN1A1, CHAF1B, IRF4, SELENOS, C3AR1,
TUBA8, HSD17B11, SET, CRYL1, CD248, SPON1, RSAD2, TIMP2, MFAP2, HRNR, ACACB, NPR2, PC, OSBPL11, DSG2, GMNN, ZFYVE21, CXCL13, CDCA5, PON3, DTL, TMEM45B, KRT81, ALDH3A1, OMD,
FAH, IDH2, TKT, GPD1, MAPRE2, GNB4, CYBRD1, LST1, FCGR1A, HLA-DRB5, CAST, GUSB, MYOT, RFTN2, KLF5, MCM4, CAD, PLCL2, CDR2, PDE2A, PDE8A, CACNA1S, CD93, ANGPTL1, CRCT1,
SERTAD1, ITGB1BP2, DAB2, PIGF, BRCA1, ITGB2, CMBL, SMOX, PPIC, ACSL6, GZMA, GPNMB, HACD4, MAP3K6, ELOVL6, EVPL, LAP3, PRRX1, USP38, SLAMF9, SLC7A8, PKIB, CENPK, TSPAN6, THEM4,
HLA-E, CSRP3, EIF2B5, SGO1, FEM1B, RNF149, ACP3, FEZ1, PDGFRB, TIMM8A, SDC2, SERPINB1, NECTIN2, PLA1A, SLC1A5, H1-0, MYCN, RAD23B, AXL, KRT33A, ANTXR1, ABHD2, FTL, UOX, ARMCX4,
CBX2, DDX39A, NSDHL, PRDM1, FXYD2, WNT4, CAVIN2, P2RY12, FNDC1, PGAM2, CD36, SMTNL1, SGCE, FTH1, RNASE4, GBP1, PLD4, PCOLCE, CIDEC, MEF2C, TRIM54, FHL1, DUSP3, GAS1, UPP1,
STAT5B, CCND2, RASA3, CAPN8, UBE2H, SPPL3, FOXM1, PPARGC1B, ITPR1, AMOT, LILRB4, CAVIN3, VWF, NTRK2, KLK7, PREP, PEG3, GHR, LCP1, CYSLTR1, HOXC8, FRZB, AOC3, DYNLL1, KRT31,
SULT1A1, STMN1, KRT32, MTHFS, CLCA1, SMAD7, BNC1, CHL1, DNAJB4, SMARCA2, AOX1, RHOG, TMEM176B, MLXIPL, LHX2, NMI, CD207, GLUL, RAB3IP, BAG2, P4HA2, RRM1, TUBB, IFITM3, S100A8,
POPDC3, ZBTB20, TM6SF1, GNG4, PLAC8, CCDC80, CPT1B, SCARA5, AQP1, SYNPO2, PDGFD, GALNT16, PBK, YARS1, ADAMTS4, PLAGL1, ALDOC, DACH1, GPAM, MRC1, CYP4V2, KRT15, SCARA3, PROS1, SRMS,
SMPDL3B, SMOC2, EGR1, LGALS3BP, CALML3, FYB1, FIGNL1, RCN3, ZDHHC14, CYBA, EHD2, ZNF106, PFDN5, GCSH, NCKAP1L, TFAP2A, NDRG2, SPAG5, KDELR3, TDRD7, CLK3, ZFAND6, TALDO1, DPT, CA6,
AURKB, NRROS, OLFM1, SYTL1, DOHH, PPL, TGM2, COQ9, TMEM47, FOXN1, TPI1, CROT, RARS1, HSPA1B, DTNA, ALDH6A1, LYN, TOMM40, PRIM1, RGS5, TRIM21, CBR3, AQP3, PDHA1, SLC34A2,
OSMR, AKR1C3, SLC25A36, TSHR, CLCA2, MYCBP, ATP12A, SERPINB11, LDB3, TSC22D3, ARRB1, GPR137B, CCR1, WNT5A, PTPRM, PIWIL2, VNN1, GDPD2, MAN2B1, CRYBA4, SAE1, CCR5, THBS2, MYL1, ALDH7A1,
PTPN13, WNT2, TBX15, HOXD9, EMP3, CAPN12, MPC1, THBD, CYP2E1, FBXO3, ACKR3, RANBP1, COX7A1, RASL11B, LAD1, KATNA1, DNASE1L1, PCOLCE2, PFKFB1, PLXDC1, FCER1G, AKAP12, MCM3, ENPEP, AKR1B10,
MAPK12, P2RY6, ISL1, NDN, FCGRT, DES, CCNB1, TNMD, TNFAIP2, G3BP2, AP1M2, CCR2, CRYZ, LIFR, IRF1, ATP2A1, SERPINB9, CTPS1, ADGRE5, CFB, CP, GRB14, ADD3, AGL, DVL1,
PGAM5, NCAPG, CACNA2D3, SLC22A4, RNF13, EBF3, CNTF, POSTN, BBOX1, KRT71, PPP1R3C, UGP2, S100A13, DHRS7, NT5DC2, NOVA1, DDX21, TRPM1, IGFBP3, FXYD1, LSR, SLFN13, KCNE1, TWIST2, ANXA4,
NDUFV1, CFLAR, TOP2A, TDH, PTCH1, SRPX, TMED10, GNG11, GREM2, CCNB2, TCAP, ENDOG, PRSS8, PPP4C, LSM4, DAP, KCTD5, LAMB2, ADAMTS5, IDH3A, CEBPD, GSTZ1, ULK2, ELL2, CYP2S1,
TRIP11, DOCK2, SLC37A4, GRHL2, BNIP3, CENPA, RALGPS2, KLF7, ARMCX1, OASL, EFNA3, CA8, CDT1, RDH16, NAGK, CD86, ASPH, ADK, METAP2, ZFHX4, GNAI1, ARF6, FCGR2B, LEPROT, FOXC1,
S100A1, COL5A2, BRD4, NCK1, SLC16A7, SOX21, ICAM2, SGCA, BMPR1A, CYP4B1, SRI, ADGRL4, STARD10, ITM2A, ADAMTSL4, AGTPBP1, SAMHD1, RGS18, LIMS2, CDCP1, IFIT2, EIF2S2, MTMR4, AMY2A, GJB3,
PIGQ, PIK3R1, EPHA1, CAVIN1, IFI35, ETNK1, MFAP5, TMEM100, RHOV, SLC7A5, TACSTD2, MBNL1, CARS1, GJB2, CAP2, KIF2C, NQO2, FGL2, PRKCH, CDO1, SSPN, SCHIP1, PON1, HSD3B2, SLC12A2,
TMIGD1, VIM, CDH2, PTGER4, ACSBG1, SLC6A13, SERBP1, FLNC, CENPF, RHOJ, SLC31A1, RRM2, IGSF6, SGK3, CACNG1, AP1S2, GMPR, CFH, MEOX2, TMEM40, PCK1, TAOK3, KRTAP5-4, ZFPM2, SLC3A2,
CST3, CXCL12, RNASEL, GBP3, MFAP4, NHERF1, CDKN1A, MYBPH, HLA-DMB, MMP9, PLK3, NOCT, RYR1, MRPS6, CFL2, KLF2, TCF19, HRC, CDCA4, SVEP1, ORM1, PHKB, GJB6, KLC3, LMO2,
EPHX1, LTBP1, PMP22, RELN, KLB, LRRFIP1, WDR12, IFNGR1, CD81, MORF4L1, ANP32E, SMPD1, TPX2, AEBP1, SCD5, LMO4, SYCP3, SLC4A1, MYBL2, TLCD4, KLF6, RANGAP1, TYMS, FMOD, COX8BP,
HIP1, PRPS2, DDHD2, DACT1, MS4A6A, MYOM2, PINK1, CAV3, KRT82, ALDH1A1, GALNT7, TNNT3, LGALS1, CKS2, ALPK3, LMNB1, TM4SF4, ECH1, LYPLA2, IL13RA1, ASB11, TDG, PPM1M, PARP9, THBS3,
HELLS, ADGRD1, METRNL, PKP3, S100A14, PLEK, SPINT2, MX1, LARGE1, PDLIM7, ZBP1, CYBB, GP1BB, ELOVL4, POU3F1, PDGFRA, GPT2, GDPD3, TJP2, CASP12, TXNIP, DUSP11, SERPINA3, TP63, ARHGAP21,
RPS6KA3, CD74, CD14, KRT75, FKBP9, KRT35, MMP23B, HK2, TWF2, UGDH, SMYD1, PCDH7, ST6GALNAC5, FHOD3, LORICRIN, MPP7, DLX2, EIF2S1, RARRES2, RTP4, MAP1LC3B, STEAP1, ETS1, PVALB, WNT11,
RIPK4, NRP1, QARS, THRSP, CSDC2, ASPN, RPS6, RCC2, HSPB3, SFXN3, TGM1, CTSK, DNM3OS, LPL, KRTAP3-1, CD163, AREG, ACE2, NNAT, EREG, EGFL7, AHCY, TLL1, KRTAP3-3, HLA-G,
HTRA3, PPP1R2, KRTAP5-5, KIT, PPP1R1A, CD34, GPSM2, DAPK1, MRAP, TCFL5, UBE2D3, CCNG1, ADAM19, COX6A2, LPIN3, LSS, RBBP6, DLEU2, AHR, ADH7, ANXA5, HFE, HSPB1, VDR, DST,
ETFRF1, FAP, SFRP4, SEC24D, EIF2AK2, RAP1B, SCT, SLC16A1, SLFN12L, CASP4, MYF6, HMGN3, PGM2, LCP2, CTH, CYP2F1, TWIST1, P2RX4, LGALS9, NOX4, BCL2A1, EBF1, VLDLR, RAMP1, PLVAP,
PFKFB3, KRTDAP, KRTAP16-1, CRISP1, SLC15A2, MYLK2, PDLIM3, RAB25, TLCD1, SHMT2, UBE2B, IL38, SLC25A19, IL1RN, MS4A8, RTL8B, GPC3, CYP2G1P, PTPRVP, FAS, NRARP, APEX1, SERPINF1, GRHL1, SIX1,
FOXQ1, TMEFF2, COCH, TMOD4, CD53, HMGA1, COL3A1, TRDN, MYH4, SQLE, NRAP, INTS6, PGD, CHEK1, NCF4, GPR143, RHPN2, MEF2A, PLPP7, ENTPD2, DDIT4L, GLTP, JUNB, SHE, ABCD2,
MPDZ, PTS, PHLDB1, DAZAP1, TSPO, IDH3G, FBN1, MAPK13, FKBP10, PRKCI, KRTAP9-3, SULT2B1, ACSL4, CACHD1, NEU2, PDIA5, FGF5, GPX7, RHOQ, LY96, C4B, FEN1, PPP2R1B, FSTL1, GNG10,
NPY, G0S2, IFI16, C1QC, BAMBI, EIF4A1, GLUD1, SLC41A3, LMBR1, NIPSNAP2, DLAT, OPN3, CDH6, SLC23A3, PHLDA2, PFKM, DPP4, SP6, GUCA1B, RAB38, RFC4, CPA3, ASPM, F13A1, FXYD5,
BRAF, ARG2, CPQ, DEGS1, INTS7, TNNC2, NNT, PPP2CB, BICC1, TYR, SLAIN1, C1S, TTC28, SERPINH1, PTBP1, PPIF, NFE2L3, ELF5, LDHA, NR1D1, TMEM140, CLDN3, FLOT2, GATA3, OAS2,
KRT79, OTUB2, STT3B, ACO1, CALML5, MPP1, TNNI2, CDK4, RAI14, FAF1, EIF4E, FMR1, LOXL1, MMD, DLX3, UTRN, ST8SIA4, CAV1, PLK4, GTF2IRD1, LIG1, DSC1, KCMF1, MCM7, GIMAP4,
FEZ2, KRT23, PDK4, LAPTM5, PITRM1, CTDSP2, CKMT2, SELENOW, SPRR1A, SHMT1, CA2, NUSAP1, GMFG, SEMA3B, SNX10, DOK4, PLD3, CLDN1, CD55, LSP1, IL18, TMPRSS2, SDHD, PLXNA2, ATP1A1,
PARP12, TRIM25, MYL11, PTGER3, KRTAP13-1, PRRX2, C3, TTN, CRYBG1, RSU1, PECAM1, ADGRA3, ATP1A2, PTP4A2, NCAPH, CLEC4M, TMEM106A, PSRC1, CFD, SEC14L4, PITX2, ADHFE1, KRTAP12-1, IGF1, PDAP1,
RBP1, EVI2B, FBL, IMPDH2, RAB33B, MYLIP, SCD, TGFBR2, PPARG, FGFR3, DDR2, NPY1R, S100A10, TMEM160, SOCS3, COLEC12, SLIT2, ENC1, RAD51, SATB1, LAMA2, GPM6B, PLOD1, DLX1, KRTAP5-2,
CLEC10A, IL1R2, MYOZ2, SERPINB7, PSMB10, ANKRD13A, LMCD1, CRYAB, ABI3BP, WIPF1, TM4SF1, CTSW, RBP4, SERPINE2, CXCL9, MCM2, CYP27A1, SYTL2, HTRA1, PSMC4, KIF11, SLC39A6, USHBP1, EGLN3, HDGFL3,
ATP2C2, CAPZA2, SFI1, HUNK, DHX30, SGCG, VDAC3, IFIT1, GINS1, NR3C1, TPM1, SLC11A1, SPON2, EPSTI1, IGFBP6, CNN3, COQ10A, LEP, ABHD3, IFIT3, PTGFR, ATP1B2, TSPAN17, PODXL, SORBS1,
MINPP1, CIDEA, LPIN1, ST14, KRT27, GPR34, FA2H, BCL6, PYGL, COL14A1, ACOT1, RRAS, ZSWIM1, GTPBP1, ACYP2, IFNAR2, SLC39A8, MC2R, SLC66A1, HSP90AA1, GGT1, GBP2, PLEKHF1, SHKBP1, FCGR2A,
TGFA, ASL, FUT8, ADIPOQ, TMEM54, ISLR, HLA-DQA1, LTC4S, GNAS, EPGN, SFN, ANTXR2, MCCC1, UCK2, PDE4DIP, CDV3, HAL, SLC25A37, BTBD1, PKD2, HEYL, PTGDS, CCL8, SNAP23, FLCN,
PABPC1, EEF1A2, F2R, DNM1, MBP, ABCB1, CLDN8, CKAP2, POLR3GL, PLPP3, ANGPTL2, EMCN, PHKA1, DSC3, EPHB3, ADSS1, MPEG1, DEDD2, B3GNT5, HSPB2, OAS1, ADAMTS15, TRIP13, RGS10, EMP2,
PSMD8, HLA-DMA, UHRF1, DEFB1, PPP3CA, CASQ1, PRDX6, EFEMP1, CA14, CCT3, CERS2, MOCS2, SNCG, DUSP1, SUMF1, MTM1, ALDOA, FADS3, SRXN1, GYPC, BSPRY, SLC40A1, KRT18, GNS, PARD6B,
SH3BGR, JAK1, H2AC6, NID1, GBP6, RAB3IL1, RASSF7, FUNDC2, ASPA, SLC43A3, HPGD, MPC2, NME1, CHAC1, PHGDH, PNP, RETN, NUPR1, STAT1, UNC5B, PTHLH, TUBB3, BIN1, B2M, HEXA,
THSD1, HSPA14, ABCG2, UBE2D1, SERPINB6, CD83, STAG3, CELSR1, ASB12, PFN2, ACADM, SPRR1B, NSUN2, AFF1, PRR13, RND2, SP100, PARK7, BIRC3, CLEC2D, KRT33B, SDHA, CD38, PARP14, PLXND1,
ASNS, ALOX12, EIF4A2, ARL6IP5, C1QB, KAZALD1, FGF13, LAMA4, ANXA3, GJA1, GADD45A, QPCT, CRIP1, LARP6, MDFIC, EIF2S3, COTL1, ARG1, LYNX1, GSTT2, CMA1, ZIC1, EPHA4, HNMT, DLX4,
SAR1B, HOXC13, OLFML2B, IL10RB, CACNB1, MYB, SMC2, FXYD6, CD48, MYH2, TREX1, TEK, TAF13, AVPI1, PKIA, EIF2B1, CCNA2, IL6ST, NTN1, GRB10, CLEC4C, FGF22, KRT77, MCM6, MSX1,
BMP7, CCNE2, RFC5, SELENOM, USP18, IVL, MT4, GPR87, LGALS8, PTPRO, SERPING1, CTSS, PLEKHA2, TGM3, GNPDA1, UAP1, ART3, KRTAP5-1, LY6G6D, CKM, TLE3, HSPB7, COL1A2, CHRDL1, OPLAH,
GPR37, CRISPLD1, CSF1R, PKIG, SHCBP1, DSC2, FBP2, STAMBPL1, S100A16, REXO2, USP16, MYH14, RACGAP1, UBE2C, ZYG11B, SMARCD3, CTSB, LUM, ARHGDIB, LIMK2, HTATSF1, BAIAP2L1, CPXM1, RBPMS, MKI67,
CPEB3, ITGB1, TNFSF13, HOXA9, SLC39A14, CA13, CCL21, PDPN, SYNE1, ALOX5AP, TMEM38A, LYPD3, TAGLN3, RUNX1T1, FKBP7, ARPC1B, LILRB3, PXMP4, RPL13A, ARSA, OSBPL2, CD209, VCAM1, IFIH1, FHL2,
HMMR, CDCA3, INTS11, CLOCK, CCT7, SEMA3C, PA2G4, CD47, TCF4, PLA2G2E, IFITM2, TREX2, TMEM62, EXTL2, NUP62, PIM1, MYOM1, NDUFS5, SPARC, PRICKLE1, SERINC3, GSTP1, PLAC9, CD52, TUBB2A,
VANGL2, AIF1, NKIRAS1, DYNLL2, CLU, KRT17, PRLR, BMP2K, CORO1A, ISYNA1, FOLR2, UCHL3, JAM2, SLC25A51, CLDN4, ELK3, FABP5, RNASE2, CYB5R3, BUB1B, PDLIM5, TOPBP1, CXCL14, NFIX, PAPSS2,
VTN, MYOZ1, CAPN3, NAALAD2, SERPINA12, TCF7, ACADSB, DBP, FABP3, AQP4, GSTM1, ISG15, RTN2
